PRKAB1
Homo sapiens, miEAA, miRTarBase mature

microRNAs (27):
hsa-miR-101-3p, hsa-miR-122-5p, hsa-miR-1224-3p, hsa-miR-1260a, hsa-miR-1260b, hsa-miR-148b-3p, hsa-miR-150-5p, hsa-miR-2116-3p, hsa-miR-2276-5p, hsa-miR-432-5p, hsa-miR-4469, hsa-miR-4713-5p, hsa-miR-4715-3p, hsa-miR-4727-5p, hsa-miR-4733-3p, hsa-miR-4769-3p, hsa-miR-483-3p, hsa-miR-532-3p, hsa-miR-578, hsa-miR-627-3p, hsa-miR-642a-5p, hsa-miR-665, hsa-miR-6749-3p, hsa-miR-6780a-3p, hsa-miR-6817-5p,
hsa-miR-6887-3p, hsa-miR-6892-3p
